Organism: Homo sapiens
Source: GenCC gene-disease validity submissions

Genes (1):
- APOLD1 (apolipoprotein L domain containing 1): moderate (autosomal dominant, PanelApp Australia) PMID:35638551

Disease: bleeding disorder, vascular-type
Identifier: MONDO:0958229
